Set: GOBP_AROMATIC_AMINO_ACID_METABOLIC_PROCESS
Species: Homo sapiens
Database: MSigDB 2026.2.Hs, GO biological process
Description: aromatic amino acid metabolic process
Exact source: GO:0009072

Members (30):
ACMSD, AFMID, AMDHD1, CARNMT1, CARNS1, FAH, GSTZ1, HAAO, HAL, HDC, HGD, HNMT, HPD, HPDL, IDO1, IDO2, IL4I1, KMO, KYNU, NADSYN1, NMNAT2, PAH, PCBD1, QPRT, TAT,
TDO2, TH, TPH1, TPH2, UROC1
